Organism: Homo sapiens
Source: Human Protein Atlas

Genes (433):
- HES1: (cell type enhanced, 1531.2 nCPM)
- MPPED2: (cell type enhanced, 1422.7 nCPM)
- MSRB3: (cell type enhanced, 825.8 nCPM)
- ST8SIA6: (cell type enhanced, 616.2 nCPM)
- DRC11: (cell type enhanced, 159.4 nCPM)
- PROKR1: (cell type enhanced, 2.9 nCPM)
- NPR3: (cell type enhanced, 222.7 nCPM)
- PBX1: (cell type enhanced, 1944.2 nCPM)
- TMEM42: (cell type enhanced, 1.2 nCPM)
- ST6GALNAC5: (cell type enhanced, 531.7 nCPM)
- RAPSN: (cell type enhanced, 66.6 nCPM)
- GOLGA8O: (cell type enhanced, 5.8 nCPM)
- RTL1: (cell type enhanced, 79.6 nCPM)
- F2RL2: (cell type enhanced, 14.6 nCPM)
- PTGDR: (cell type enhanced, 48.1 nCPM)
- SNED1: (cell type enhanced, 1061.7 nCPM)
- SCD5: (cell type enhanced, 632.3 nCPM)
- HTR4: (cell type enhanced, 130.6 nCPM)
- RXRG: (cell type enhanced, 60.2 nCPM)
- BMP6: (cell type enhanced, 363.7 nCPM)
- PRKG2: (cell type enhanced, 524.5 nCPM)
- CDK8 (cyclin dependent kinase 8): (cell type enhanced, 477.5 nCPM)
- CHRND: (group enriched, 5.6 nCPM)
- ALDH1B1: (cell type enhanced, 139.6 nCPM)
- DGKK (diacylglycerol kinase kappa): (cell type enhanced, 23.6 nCPM)
- FAM117A: (cell type enhanced, 207.2 nCPM)
- RGMB: (cell type enhanced, 265.7 nCPM)
- HMGCLL1: (cell type enhanced, 361.9 nCPM)
- TOGARAM2: (cell type enhanced, 155.5 nCPM)
- KHDRBS2: (cell type enhanced, 409.5 nCPM)
- ZNF804A (zinc finger protein 804A): (cell type enhanced, 423.6 nCPM)
- MEGF10: (cell type enhanced, 365.0 nCPM)
- C9orf152: (cell type enhanced, 87.7 nCPM)
- TNIK: (cell type enhanced, 1123.6 nCPM)
- ABTB3: (cell type enhanced, 427.7 nCPM)
- GXYLT2: (cell type enhanced, 203.1 nCPM)
- OR9H1: (cell type enhanced, 2.3 nCPM)
- HAUS4: (cell type enhanced, 45.7 nCPM)
- CRHBP: (cell type enriched, 2019.0 nCPM)
- HPDL: (cell type enhanced, 19.0 nCPM)
- CDH7: (group enriched, 109.7 nCPM)
- ZNRF1: (cell type enhanced, 407.1 nCPM)
- ETV5: (cell type enhanced, 174.6 nCPM)
- CCDC171: (cell type enhanced, 329.0 nCPM)
- PHEX: (cell type enhanced, 95.6 nCPM)
- CNTN3 (contactin 3): (cell type enhanced, 891.8 nCPM)
- CD109: (cell type enhanced, 391.1 nCPM)
- ADAMTS14 (ADAM metallopeptidase with thrombospondin type 1 motif 14): (cell type enhanced, 23.7 nCPM)
- ENPP6: (group enriched, 46.6 nCPM)
- R3HDML (R3H domain containing like): (cell type enhanced, 16.4 nCPM)
- RNF186: (cell type enhanced, 128.6 nCPM)
- ZNF860: (cell type enhanced, 27.7 nCPM)
- NNMT: (cell type enhanced, 1317.3 nCPM)
- CHRDL1: (cell type enhanced, 77.6 nCPM)
- CLIC2: (group enriched, 80.1 nCPM)
- TLN2: (cell type enhanced, 715.8 nCPM)
- TAFA2 (TAFA chemokine like family member 2): (cell type enhanced, 2115.6 nCPM)
- CEACAM4: (group enriched, 10.7 nCPM)
- NOX1 (NADPH oxidase 1): (group enriched, 107.3 nCPM)
- OR56B2: (cell type enhanced, 3.9 nCPM)
- ZFHX4: (cell type enhanced, 475.8 nCPM)
- CECR2 (CECR2 histone acetyl-lysine reader): (cell type enhanced, 508.5 nCPM)
- TESPA1: (cell type enhanced, 246.0 nCPM)
- EPGN: (cell type enhanced, 134.4 nCPM)
- ZNF532: (cell type enhanced, 377.3 nCPM)
- ARSL: (cell type enhanced, 105.8 nCPM)
- OR13G1: (group enriched, 2.4 nCPM)
- AMOT: (cell type enhanced, 403.0 nCPM)
- ADAMTS18: (cell type enhanced, 134.3 nCPM)
- SALL2: (cell type enhanced, 50.1 nCPM)
- MEIS1: (cell type enhanced, 994.7 nCPM)
- IQCJ-SCHIP1: (cell type enhanced, 9936.4 nCPM)
- CCL15: (cell type enhanced, 3.9 nCPM)
- PNMT: (cell type enhanced, 115.0 nCPM)
- FBLN7: (cell type enhanced, 60.6 nCPM)
- ST8SIA1: (cell type enhanced, 267.0 nCPM)
- DPPA4: (cell type enhanced, 139.7 nCPM)
- MYOD1: (group enriched, 40.3 nCPM)
- VIL1: (cell type enhanced, 167.2 nCPM)
- ADH1C: (cell type enhanced, 116.6 nCPM)
- NTF3: (cell type enhanced, 59.9 nCPM)
- SMCO2: (cell type enhanced, 19.4 nCPM)
- EEF1G: (cell type enhanced, 89.1 nCPM)
- NKX2-3: (cell type enhanced, 13.1 nCPM)
- SIX1: (cell type enhanced, 110.1 nCPM)
- TBX20: (group enriched, 171.0 nCPM)
- NRCAM: (group enriched, 2103.7 nCPM)
- HS3ST5 (heparan sulfate-glucosamine 3-sulfotransferase 5): (cell type enhanced, 389.6 nCPM)
- GALR1 (galanin receptor 1): (cell type enriched, 577.6 nCPM)
- EVC: (cell type enhanced, 97.2 nCPM)
- IHH: (cell type enhanced, 26.6 nCPM)
- MLLT3: (cell type enhanced, 751.1 nCPM)
- DYTN: (cell type enriched, 201.9 nCPM)
- ERC2 (ELKS/RAB6-interacting/CAST family member 2): (group enriched, 334.0 nCPM)
- ATP8B4: (cell type enhanced, 1510.5 nCPM)
- OR2AJ1: (group enriched, 2.4 nCPM)
- NKAIN2: (cell type enhanced, 1909.4 nCPM)
- EPCAM (epithelial cell adhesion molecule): (cell type enhanced, 1605.1 nCPM)
- OR2AG1: (cell type enhanced, 2.4 nCPM)
- BICRA: (cell type enhanced, 1.9 nCPM)
- SALL1: (cell type enhanced, 73.9 nCPM)
- ZMAT1: (cell type enhanced, 221.5 nCPM)
- OPN5: (group enriched, 30.8 nCPM)
- RPL36A: (cell type enhanced, 2482.5 nCPM)
- TSPAN8: (cell type enhanced, 2165.8 nCPM)
- OR2L5 (olfactory receptor family 2 subfamily L member 5): (cell type enhanced, 8.7 nCPM)
- SOCS2: (cell type enhanced, 164.5 nCPM)
- AVP: (group enriched, 613.3 nCPM)
- C3orf80: (cell type enhanced, 29.6 nCPM)
- NAV1: (cell type enhanced, 506.9 nCPM)
- RUNDC3B: (cell type enhanced, 165.9 nCPM)
- HOXA6: (cell type enhanced, 4.4 nCPM)
- PCDHAC2: (cell type enhanced, 1.2 nCPM)
- KANK1 (KN motif and ankyrin repeat domains 1): (cell type enhanced, 3107.4 nCPM)
- PCDHA7: (cell type enriched, 1.2 nCPM)
- MUSK: (cell type enhanced, 617.9 nCPM)
- CDADC1: (group enriched, 208.6 nCPM)
- SHOX: (cell type enhanced, 5.0 nCPM)
- PIGR: (cell type enhanced, 3464.7 nCPM)
- GSTM2: (cell type enhanced, 75.2 nCPM)
- LGR6 (leucine rich repeat containing G protein-coupled receptor 6): (group enriched, 231.6 nCPM)
- VIT: (cell type enhanced, 221.6 nCPM)
- BAIAP3: (cell type enhanced, 136.1 nCPM)
- LHX3 (LIM homeobox 3): (cell type enriched, 200.9 nCPM)
- IP6K3: (group enriched, 57.6 nCPM)
- UGT2B17 (UDP glucuronosyltransferase family 2 member B17): (group enriched, 140.4 nCPM)
- HOXC12: (cell type enhanced, 1.3 nCPM)
- MYF5 (myogenic factor 5): (cell type enriched, 176.3 nCPM)
- EBF3: (cell type enhanced, 175.2 nCPM)
- CD34: (cell type enhanced, 99.0 nCPM)
- ADCYAP1R1: (group enriched, 53.3 nCPM)
- LIX1: (cell type enhanced, 59.7 nCPM)
- LRP1B: (cell type enhanced, 2020.2 nCPM)
- CDK6: (cell type enhanced, 1044.2 nCPM)
- CALN1: (cell type enhanced, 1502.2 nCPM)
- MUC3A: (cell type enhanced, 162.3 nCPM)
- COL4A5: (cell type enhanced, 765.0 nCPM)
- PDGFD: (group enriched, 2083.7 nCPM)
- B3GALT5: (cell type enhanced, 74.7 nCPM)
- OR51I2: (cell type enhanced, 4.9 nCPM)
- EFCC1: (cell type enhanced, 49.5 nCPM)
- STEAP1B (STEAP family member 1B): (cell type enhanced, 775.6 nCPM)
- IMPDH2 (inosine monophosphate dehydrogenase 2): (cell type enhanced, 139.6 nCPM)
- PTGDR2: (cell type enhanced, 6.3 nCPM)
- HTR1F: (group enriched, 3589.7 nCPM)
- C14orf39: (cell type enhanced, 171.9 nCPM)
- HYKK (hydroxylysine kinase): (cell type enhanced, 68.5 nCPM)
- ATOH8: (cell type enhanced, 74.1 nCPM)
- PITX2 (paired like homeodomain 2): (cell type enhanced, 54.2 nCPM)
- ITGA9 (integrin subunit alpha 9): (cell type enhanced, 610.4 nCPM)
- CACNA1A: (cell type enhanced, 619.2 nCPM)
- CCDC195: (cell type enhanced, 2.6 nCPM)
- CD69: (cell type enhanced, 1802.1 nCPM)
- KCNN3: (cell type enhanced, 186.6 nCPM)
- NPTX2: (cell type enhanced, 223.7 nCPM)
- PRR16: (cell type enhanced, 246.5 nCPM)
- GAL3ST3: (cell type enhanced, 6.8 nCPM)
- SYT12: (cell type enhanced, 53.1 nCPM)
- BPIFB4: (cell type enhanced, 5.2 nCPM)
- MUC12: (cell type enhanced, 393.8 nCPM)
- LEFTY1: (cell type enhanced, 384.2 nCPM)
- SPRY1: (cell type enhanced, 327.9 nCPM)
- IL26: (cell type enhanced, 21.8 nCPM)
- CD244: (cell type enhanced, 34.0 nCPM)
- ANGPT1: (cell type enhanced, 576.9 nCPM)
- ITGA4: (cell type enhanced, 454.2 nCPM)
- SLIT2: (cell type enhanced, 1119.8 nCPM)
- CYP2W1: (cell type enhanced, 32.5 nCPM)
- OR2L3: (cell type enhanced, 15.5 nCPM)
- HEYL: (cell type enhanced, 71.8 nCPM)
- RCSD1: (cell type enhanced, 539.1 nCPM)
- STUM: (cell type enhanced, 91.8 nCPM)
- ERFE: (group enriched, 25.8 nCPM)
- PAX7: (cell type enriched, 927.7 nCPM)
- GPC3 (glypican 3): (cell type enhanced, 798.7 nCPM)
- TRIM9: (cell type enhanced, 266.9 nCPM)
- SLC47A1: (cell type enhanced, 156.2 nCPM)
- CHRM3: (cell type enhanced, 698.7 nCPM)
- EYA1: (cell type enhanced, 2528.5 nCPM)
- ROBO4: (group enriched, 36.4 nCPM)
- EMID1 (EMI domain containing 1): (cell type enhanced, 86.4 nCPM)
- DHPS: (cell type enhanced, 29.2 nCPM)
- SMIM32: (group enriched, 16.5 nCPM)
- HMGCS2: (cell type enhanced, 407.2 nCPM)
- ITGBL1: (cell type enhanced, 241.7 nCPM)
- RFX4: (group enriched, 1319.0 nCPM)
- APLN: (cell type enhanced, 20.3 nCPM)
- P2RX6: (cell type enhanced, 31.1 nCPM)
- ADAMTS15: (cell type enhanced, 47.6 nCPM)
- ERG (ETS transcription factor ERG): (cell type enhanced, 724.0 nCPM)
- MEIS2: (cell type enhanced, 1518.9 nCPM)
- RPS17 (ribosomal protein S17): (cell type enhanced, 3299.6 nCPM)
- MYB: (cell type enhanced, 280.5 nCPM)
- CDX1: (cell type enhanced, 263.6 nCPM)
- LHFPL1: (cell type enriched, 149.2 nCPM)
- LGR5: (cell type enhanced, 239.7 nCPM)
- GSTM5: (cell type enhanced, 90.7 nCPM)
- SLC22A16: (cell type enhanced, 49.5 nCPM)
- CLEC9A: (group enriched, 50.0 nCPM)
- NRIP1: (cell type enhanced, 745.8 nCPM)
- ISL2: (cell type enhanced, 14.8 nCPM)
- ZNF660: (cell type enhanced, 1.9 nCPM)
- SLC8A3: (cell type enhanced, 188.3 nCPM)
- CDH2: (cell type enhanced, 548.3 nCPM)
- ZC3H10: (cell type enhanced, 1.2 nCPM)
- CNTN4: (cell type enhanced, 2322.6 nCPM)
- PRR11: (cell type enhanced, 34.9 nCPM)
- CLCN5: (cell type enhanced, 714.4 nCPM)
- OLFML2B: (cell type enhanced, 175.4 nCPM)
- EDN1: (cell type enhanced, 294.4 nCPM)
- FLT3: (cell type enhanced, 850.1 nCPM)
- URAD: (cell type enhanced, 55.9 nCPM)
- RNF220: (group enriched, 2462.5 nCPM)
- COL11A2: (group enriched, 9.7 nCPM)
- CHST11: (cell type enhanced, 1239.3 nCPM)
- OR2M3: (cell type enhanced, 1.5 nCPM)
- CDH15: (group enriched, 82.8 nCPM)
- OLFM4: (cell type enhanced, 3771.2 nCPM)
- ADGRL2: (cell type enhanced, 1366.8 nCPM)
- OOEP (oocyte expressed protein): (cell type enhanced, 1614.8 nCPM)
- TRIM6-TRIM34: (cell type enhanced, 3.4 nCPM)
- FBN2: (cell type enhanced, 485.1 nCPM)
- SCML2: (cell type enhanced, 77.2 nCPM)
- ADGRA3: (cell type enhanced, 665.2 nCPM)
- COL24A1: (cell type enhanced, 328.5 nCPM)
- OR4D1: (cell type enhanced, 2.4 nCPM)
- TENM4: (cell type enhanced, 1692.3 nCPM)
- LAMA2: (cell type enhanced, 3009.5 nCPM)
- HOXB13: (cell type enhanced, 57.5 nCPM)
- AGAP2: (cell type enhanced, 24.3 nCPM)
- POU4F1: (cell type enhanced, 10.4 nCPM)
- RAD51B (RAD51 paralog B): (cell type enhanced, 1279.5 nCPM)
- STOX1: (cell type enhanced, 155.0 nCPM)
- SCARA5: (cell type enhanced, 91.6 nCPM)
- PCDH11X: (cell type enhanced, 401.7 nCPM)
- FPGT-TNNI3K: (cell type enhanced, 1.4 nCPM)
- CCDC175: (cell type enhanced, 89.3 nCPM)
- PABPC5: (cell type enhanced, 16.2 nCPM)
- ISM1: (cell type enhanced, 55.0 nCPM)
- FAM240C (family with sequence similarity 240 member C): (cell type enhanced, 9.5 nCPM)
- TACR3: (group enriched, 80.8 nCPM)
- PRAC1: (cell type enhanced, 658.1 nCPM)
- HNF4A: (cell type enhanced, 432.7 nCPM)
- BOC: (cell type enhanced, 435.7 nCPM)
- PRSS57: (cell type enhanced, 190.7 nCPM)
- ZNF521 (zinc finger protein 521): (cell type enhanced, 1119.9 nCPM)
- CBX2: (group enriched, 19.9 nCPM)
- VEPH1: (cell type enhanced, 947.0 nCPM)
- CRYGD: (cell type enhanced, 11.6 nCPM)
- MYBPHL: (cell type enhanced, 9.0 nCPM)
- FOXF2: (group enriched, 13.9 nCPM)
- PPP1R1B: (cell type enhanced, 458.0 nCPM)
- AGPS: (cell type enhanced, 1041.8 nCPM)
- FOXD2: (cell type enhanced, 16.6 nCPM)
- SMAD9: (cell type enhanced, 196.7 nCPM)
- ALX4: (cell type enhanced, 17.0 nCPM)
- ABCA8: (cell type enhanced, 457.8 nCPM)
- WSCD2 (WSC domain sialate O sulfotransferase 2): (group enriched, 48.6 nCPM)
- SMO: (cell type enhanced, 49.1 nCPM)
- NRG3: (cell type enhanced, 3416.9 nCPM)
- HMCN2 (hemicentin 2): (group enriched, 810.8 nCPM)
- VAV3: (cell type enhanced, 1132.5 nCPM)
- H2AC15 (H2A clustered histone 15): (cell type enhanced, 29.1 nCPM)
- CLMP: (cell type enhanced, 234.0 nCPM)
- ZNF334: (cell type enhanced, 61.2 nCPM)
- BCL2: (cell type enhanced, 1810.5 nCPM)
- COL5A1: (cell type enhanced, 174.3 nCPM)
- CKMT1B: (cell type enhanced, 99.3 nCPM)
- CSF3: (cell type enhanced, 71.7 nCPM)
- INPP4B: (cell type enhanced, 2670.7 nCPM)
- LGALS4: (cell type enhanced, 2114.9 nCPM)
- CHST7: (cell type enhanced, 59.3 nCPM)
- VANGL2: (cell type enhanced, 33.9 nCPM)
- ADGRG6: (cell type enhanced, 229.0 nCPM)
- TRBV28 (T cell receptor beta variable 28): (cell type enhanced, 1.9 nCPM)
- MYH4: (cell type enhanced, 8.2 nCPM)
- SCUBE1: (cell type enhanced, 34.3 nCPM)
- TMOD1: (cell type enhanced, 326.8 nCPM)
- PCDHGA1: (cell type enhanced, 10.3 nCPM)
- SNCAIP: (cell type enhanced, 297.6 nCPM)
- HTRA3: (cell type enhanced, 92.9 nCPM)
- BEST3: (cell type enhanced, 141.8 nCPM)
- PRAC2: (cell type enhanced, 21.4 nCPM)
- ABCB1: (cell type enhanced, 640.0 nCPM)
- HOXA9: (cell type enhanced, 50.9 nCPM)
- NPIPA6: (cell type enhanced, 3.3 nCPM)
- RPL17: (cell type enhanced, 725.7 nCPM)
- FAM107A: (cell type enhanced, 238.9 nCPM)
- PPP2R2B (protein phosphatase 2 regulatory subunit Bbeta): (cell type enhanced, 3199.0 nCPM)
- OR2L2: (cell type enhanced, 7.3 nCPM)
- MPL: (group enriched, 40.3 nCPM)
- ETV4: (cell type enhanced, 36.7 nCPM)
- ADAM28: (cell type enhanced, 761.8 nCPM)
- DMRTA2: (cell type enhanced, 13.0 nCPM)
- CDH4: (cell type enhanced, 569.7 nCPM)
- TSPAN32: (cell type enhanced, 58.7 nCPM)
- KCNV1: (cell type enhanced, 3.7 nCPM)
- CLDN3: (cell type enhanced, 1410.9 nCPM)
- PLXNA4: (cell type enhanced, 380.4 nCPM)
- TRHDE: (cell type enhanced, 476.6 nCPM)
- DNMT3B: (cell type enhanced, 46.6 nCPM)
- PITX3: (cell type enhanced, 13.5 nCPM)
- ALS2: (cell type enhanced, 202.8 nCPM)
- P2RY8: (cell type enhanced, 326.1 nCPM)
- TMEM178B: (cell type enhanced, 569.0 nCPM)
- B3GNT7: (cell type enhanced, 194.8 nCPM)
- WASH6P: (cell type enhanced, 73.3 nCPM)
- ASXL3: (cell type enhanced, 336.5 nCPM)
- FAM124B: (group enriched, 62.1 nCPM)
- KLHL30: (group enriched, 12.3 nCPM)
- TCP11L1: (cell type enhanced, 142.5 nCPM)
- TMEM132D: (cell type enhanced, 246.2 nCPM)
- PLCH1: (cell type enhanced, 315.9 nCPM)
- LMO2: (cell type enhanced, 208.6 nCPM)
- KRTCAP3: (cell type enhanced, 190.7 nCPM)
- OR2L13: (cell type enhanced, 4.4 nCPM)
- H4C1: (cell type enhanced, 12.6 nCPM)
- GPR141 (G protein-coupled receptor 141): (cell type enhanced, 3.9 nCPM)
- KIAA0408: (cell type enhanced, 17.7 nCPM)
- IGSF1: (cell type enhanced, 219.3 nCPM)
- COL11A1: (cell type enhanced, 202.4 nCPM)
- CALCR (calcitonin receptor): (group enriched, 661.1 nCPM)
- KCNB2: (cell type enhanced, 793.2 nCPM)
- RANBP3L: (cell type enhanced, 367.6 nCPM)
- STRBP: (cell type enhanced, 706.4 nCPM)
- P2RY14: (cell type enhanced, 316.9 nCPM)
- ZNF385D: (cell type enhanced, 3544.1 nCPM)
- LRRN4CL: (cell type enhanced, 22.9 nCPM)
- TMEM233: (group enriched, 113.3 nCPM)
- OR1B1 (olfactory receptor family 1 subfamily B member 1): (cell type enhanced, 3.9 nCPM)
- GLI2: (cell type enhanced, 114.9 nCPM)
- ENSG00000279983: (cell type enhanced, 12.9 nCPM)
- GBP4: (cell type enhanced, 55.8 nCPM)
- ENSG00000288053: (cell type enhanced, 1.5 nCPM)
- PXDN (peroxidasin): (cell type enhanced, 264.3 nCPM)
- ENSG00000282988: (cell type enhanced, 119.4 nCPM)
- GIMAP2: (cell type enhanced, 56.3 nCPM)
- RNF175: (cell type enhanced, 366.6 nCPM)
- CCL25: (group enriched, 329.0 nCPM)
- NR1I2: (cell type enhanced, 13.6 nCPM)
- OR1L6: (cell type enhanced, 1.9 nCPM)
- PLEKHO2: (cell type enhanced, 1.2 nCPM)
- HMGA2: (cell type enhanced, 427.5 nCPM)
- CCDC81: (cell type enhanced, 113.0 nCPM)
- CHN1: (cell type enhanced, 314.7 nCPM)
- TENM3: (cell type enhanced, 1229.5 nCPM)
- MSI2 (musashi RNA binding protein 2): (cell type enhanced, 2363.0 nCPM)
- CHRNB1: (cell type enhanced, 2.6 nCPM)
- CHP2 (calcineurin like EF-hand protein 2): (cell type enhanced, 136.1 nCPM)
- CDH17: (cell type enhanced, 219.3 nCPM)
- CORO6 (coronin 6): (group enriched, 33.9 nCPM)
- HIF3A: (cell type enhanced, 315.4 nCPM)
- TLL2: (cell type enhanced, 23.6 nCPM)
- CDX2: (cell type enhanced, 219.3 nCPM)
- FRAS1 (Fraser extracellular matrix complex subunit 1): (cell type enhanced, 1735.5 nCPM)
- CHRNA1: (group enriched, 166.5 nCPM)
- MRAP2: (cell type enhanced, 48.4 nCPM)
- GUCY1A1: (cell type enhanced, 538.6 nCPM)
- JSRP1: (cell type enhanced, 112.6 nCPM)
- SLC6A7: (cell type enhanced, 21.5 nCPM)
- MALRD1: (cell type enhanced, 349.9 nCPM)
- AKR1B15: (cell type enhanced, 8.0 nCPM)
- OSBPL10: (cell type enhanced, 891.5 nCPM)
- ENSG00000285304: (cell type enhanced, 1.2 nCPM)
- TRIM5: (cell type enhanced, 413.4 nCPM)
- CDCA7: (cell type enhanced, 206.7 nCPM)
- TRPA1: (cell type enhanced, 53.6 nCPM)
- HUNK: (cell type enhanced, 269.2 nCPM)
- EYA4: (cell type enhanced, 1750.9 nCPM)
- IRGM: (cell type enhanced, 17.5 nCPM)
- DIPK1B: (cell type enhanced, 57.7 nCPM)
- CYTL1: (group enriched, 93.2 nCPM)
- CDH13: (cell type enhanced, 612.5 nCPM)
- LRATD1: (cell type enhanced, 203.7 nCPM)
- ST8SIA2 (ST8 alpha-N-acetyl-neuraminide alpha-2,8-sialyltransferase 2): (cell type enhanced, 6.4 nCPM)
- DCSTAMP: (cell type enhanced, 2.4 nCPM)
- EREG: (cell type enhanced, 947.6 nCPM)
- RTL4: (cell type enhanced, 50.2 nCPM)
- TFEC: (cell type enhanced, 165.9 nCPM)
- DSCAM: (group enriched, 5253.1 nCPM)
- NXPE1: (group enriched, 307.9 nCPM)
- TIGD4: (cell type enhanced, 38.2 nCPM)
- OR14L1: (cell type enhanced, 1.9 nCPM)
- MORC1 (MORC family CW-type zinc finger 1): (cell type enhanced, 247.5 nCPM)
- PLEKHG4B: (cell type enhanced, 67.7 nCPM)
- GPC4: (cell type enhanced, 136.7 nCPM)
- IGSF10: (cell type enhanced, 68.4 nCPM)
- NOS2: (cell type enhanced, 26.2 nCPM)
- EN1: (cell type enhanced, 8.1 nCPM)
- HEY1: (cell type enhanced, 79.4 nCPM)
- CKMT1A: (cell type enhanced, 83.3 nCPM)
- FGFR4: (cell type enhanced, 106.9 nCPM)
- ISX: (cell type enhanced, 24.5 nCPM)
- ZNF564: (cell type enhanced, 2.3 nCPM)
- TMEM255A: (cell type enhanced, 30.3 nCPM)
- TTC24: (cell type enhanced, 9.2 nCPM)
- QTRT1: (cell type enhanced, 280.5 nCPM)
- MYO18B: (group enriched, 414.9 nCPM)
- SLC16A2: (cell type enriched, 500.8 nCPM)
- LYPD1: (cell type enhanced, 128.6 nCPM)
- GAGE10: (cell type enhanced, 7.9 nCPM)
- SLC12A2: (cell type enhanced, 983.9 nCPM)
- COL4A6 (collagen type IV alpha 6 chain): (cell type enhanced, 456.9 nCPM)
- ADAMTS10: (cell type enhanced, 185.6 nCPM)
- FIGN: (cell type enhanced, 841.0 nCPM)
- ELMO1: (cell type enhanced, 4535.4 nCPM)
- COL21A1: (cell type enhanced, 493.3 nCPM)
- SATB2: (cell type enhanced, 319.3 nCPM)
- MSC: (cell type enhanced, 35.6 nCPM)
- ALDH1A2: (cell type enhanced, 841.5 nCPM)
- LRIG1: (cell type enhanced, 459.6 nCPM)
- ENSG00000262660: (cell type enhanced, 31.5 nCPM)
- ASTN1: (group enriched, 298.4 nCPM)
- NOTCH3: (cell type enhanced, 145.8 nCPM)
- FGF16: (cell type enhanced, 1.5 nCPM)
- EPHB2: (cell type enhanced, 337.1 nCPM)
- CADM2: (group enriched, 3326.0 nCPM)
- TEX14 (testis expressed 14, intercellular bridge forming factor): (cell type enhanced, 754.5 nCPM)
- ADAMTS5: (cell type enhanced, 111.4 nCPM)
- FREM2: (cell type enhanced, 212.3 nCPM)
- METTL24: (cell type enhanced, 182.9 nCPM)
- BRINP2: (cell type enhanced, 116.9 nCPM)
- CBFA2T3 (CBFA2/RUNX1 partner transcriptional co-repressor 3): (cell type enhanced, 100.4 nCPM)
- MN1: (cell type enhanced, 107.6 nCPM)
- PRX: (cell type enhanced, 50.5 nCPM)
- PRSS36: (group enriched, 15.2 nCPM)
- PPP1R14D (protein phosphatase 1 regulatory inhibitor subunit 14D): (cell type enhanced, 71.6 nCPM)
- ZNF804B: (cell type enhanced, 395.0 nCPM)
- MYCT1: (group enriched, 162.5 nCPM)
- GALNT15: (cell type enhanced, 112.1 nCPM)
- EFCAB8: (cell type enhanced, 15.4 nCPM)
- NXPE4: (group enriched, 127.3 nCPM)
- MED12L: (cell type enhanced, 1036.4 nCPM)

Gene class: Elevated expression in Stem cells (cell type group)
